VPS4B
Homo sapiens, miEAA, NPInter mature

microRNAs (32):
- hsa-miR-466
- hsa-miR-16-1-3p
- hsa-miR-548x-3p
- hsa-miR-933
- hsa-miR-362-3p
- hsa-miR-670-3p
- hsa-miR-125a-3p
- hsa-miR-1228-3p
- hsa-miR-18b-3p
- hsa-miR-4319
- hsa-miR-433-3p
- hsa-miR-377-3p
- hsa-miR-891b
- hsa-miR-548d-3p
- hsa-miR-1323
- hsa-miR-548o-3p
- hsa-miR-579-3p
- hsa-miR-214-3p
- hsa-miR-329-3p
- hsa-miR-1324
- hsa-miR-542-3p
- hsa-miR-133a-3p
- hsa-miR-335-3p
- hsa-miR-125b-1-3p
- hsa-miR-18a-3p
- hsa-miR-590-3p
- hsa-miR-425-3p
- hsa-miR-182-3p
- hsa-miR-1276
- hsa-miR-144-3p
- hsa-miR-3121-3p
- hsa-miR-133b
